Organism: Homo sapiens
Source: miEAA, GO Annotations mature

microRNAs (2):
- hsa-miR-31-5p
- hsa-miR-206

microRNA set: protein binding (GO:0005515)
